GO term: negative regulation of mitochondrial DNA replication
Species: Drosophila melanogaster
Database: Gene Ontology annotations
Description: Any process that decreases the rate, frequency or extent of the process in which new strands of DNA are synthesized in the mitochondrion.
Identifier: GO:0090298
Parent terms: is a regulation of mitochondrial DNA replication; is a negative regulation of mitochondrial DNA metabolic process; is a negative regulation of DNA-templated DNA replication
Regulates: negatively regulates mitochondrial DNA replication
Aspect: biological process
Evidence codes: IDA direct assay

Genes annotated directly (1):
- Pka-C1 (Protein kinase, cAMP-dependent, catalytic subunit 1): involved in, IDA PMID:25648146
